Organism: Homo sapiens
Source: Harmonizome dataset HMDB Metabolites of Enzymes
Set type: metabolite
Association: protein-metabolite associations by manual literature curation
Measurement: association by literature curation

Genes (39):
- B3GALT5 (beta-1,3-galactosyltransferase 5)
- B3GNT5 (UDP-GlcNAc:betaGal beta-1,3-N-acetylglucosaminyltransferase 5)
- CD1A (CD1a molecule)
- CD1B (CD1b molecule)
- CD1C (CD1c molecule)
- CD1D (CD1d molecule)
- CD1E (CD1e molecule)
- CPTP (ceramide-1-phosphate transfer protein)
- GBA2 (glucosylceramidase beta 2)
- GBGT1 (globoside alpha-1,3-N-acetylgalactosaminyltransferase 1 (FORS blood group))
- GLTP (glycolipid transfer protein)
- GLTPD2 (glycolipid transfer protein domain containing 2)
- GM2A (ganglioside GM2 activator)
- GPAA1 (glycosylphosphatidylinositol anchor attachment 1)
- LBP (lipopolysaccharide binding protein)
- NPC2 (NPC intracellular cholesterol transporter 2)
- PIGA (phosphatidylinositol glycan anchor biosynthesis class A)
- PIGB (phosphatidylinositol glycan anchor biosynthesis class B)
- PIGC (phosphatidylinositol glycan anchor biosynthesis class C)
- PIGF (phosphatidylinositol glycan anchor biosynthesis class F)
- PIGG (phosphatidylinositol glycan anchor biosynthesis class G (EMM blood group))
- PIGH (phosphatidylinositol glycan anchor biosynthesis class H)
- PIGK (phosphatidylinositol glycan anchor biosynthesis class K)
- PIGL (phosphatidylinositol glycan anchor biosynthesis class L)
- PIGM (phosphatidylinositol glycan anchor biosynthesis class M)
- PIGN (phosphatidylinositol glycan anchor biosynthesis class N)
- PIGO (phosphatidylinositol glycan anchor biosynthesis class O)
- PIGP (phosphatidylinositol glycan anchor biosynthesis class P)
- PIGQ (phosphatidylinositol glycan anchor biosynthesis class Q)
- PIGS (phosphatidylinositol glycan anchor biosynthesis class S)
- PIGT (phosphatidylinositol glycan anchor biosynthesis class T)
- PIGU (phosphatidylinositol glycan anchor biosynthesis class U)
- PIGV (phosphatidylinositol glycan anchor biosynthesis class V)
- PIGW (phosphatidylinositol glycan anchor biosynthesis class W)
- PIGX (phosphatidylinositol glycan anchor biosynthesis class X)
- PIGY (phosphatidylinositol glycan anchor biosynthesis class Y)
- PIGZ (phosphatidylinositol glycan anchor biosynthesis class Z (Gwada blood group))
- PLEKHA8 (pleckstrin homology domain containing A8)
- PLEKHA8P1 (pleckstrin homology domain containing A8 pseudogene 1)

Gene list: Ganglioside GT1c (d18:1/12:0)
Link: http://www.hmdb.ca/metabolites/HMDB12007
